Organism: Homo sapiens
Source: Enrichr library BioPlex 2017
Set type: proteins that physically interact with the named protein or belong to its complex
Resource: http://bioplex.hms.harvard.edu/

Genes (17):
- ARFGEF2 (ARF guanine nucleotide exchange factor 2)
- CAND2 (cullin associated and neddylation dissociated 2 (putative))
- CARD19 (caspase recruitment domain family member 19)
- CHCHD6 (coiled-coil-helix-coiled-coil-helix domain containing 6)
- HEATR6 (HEAT repeat containing 6)
- IMMT (inner membrane mitochondrial protein)
- LTN1 (listerin E3 ubiquitin protein ligase 1)
- MTOR (mechanistic target of rapamycin kinase)
- MTX2 (metaxin 2)
- MTX3 (metaxin 3)
- MYADM (myeloid associated differentiation marker)
- PDXDC1 (pyridoxal dependent decarboxylase domain containing 1)
- POMT1 (protein O-mannosyltransferase 1)
- POMT2 (protein O-mannosyltransferase 2)
- RNF213 (ring finger protein 213)
- ST7 (suppression of tumorigenicity 7)
- TSPOAP1 (TSPO associated protein 1)

Gene list: CD244
